# positive regulation of cellular extravasation

Organism: Homo sapiens
Source: miEAA, miRPathDB GO Biological process mature

microRNAs (1):
- hsa-miR-146a-5p
